methylene blue
Homo sapiens, DSigDB

Evidence: ChEMBL activity

Targets (14):
- ATAD5 (ATPase family AAA domain containing 5): Potency 730.5 nM
- ATM (ATM serine/threonine kinase): Potency 11220.2 nM; Potency 14630.8 nM; Potency 11621.6 nM
- BAZ2B (bromodomain adjacent to zinc finger domain 2B): Potency 39810.7 nM
- BLM (BLM RecQ like helicase): Potency 31622.8 nM
- MAPT (microtubule associated protein tau): Potency 2818.4 nM; Potency 1258.9 nM; Potency 15848.9 nM
- NCOA1 (nuclear receptor coactivator 1): EC50 958.0 nM
- NCOA2 (nuclear receptor coactivator 2): EC50 742.0 nM
- NCOA3 (nuclear receptor coactivator 3): EC50 3056.0 nM
- NFE2L2 (NFE2 like bZIP transcription factor 2): Potency 11582.1 nM
- NPSR1 (neuropeptide S receptor 1): Potency 1584.9 nM
- POLB (DNA polymerase beta): Potency 25118.9 nM
- PPARG (peroxisome proliferator activated receptor gamma): EC50 742.0 nM; EC50 3056.0 nM; EC50 958.0 nM
- TDP1 (tyrosyl-DNA phosphodiesterase 1): Potency 25118.9 nM; Potency 50118.7 nM
- THRB (thyroid hormone receptor beta): Potency 39810.7 nM; Potency 44668.4 nM
